Neuronal intermediate progenitor cell, Cortex
Homo sapiens, CellMarker 2.0

Papers: Multimodal profiling of the transcriptional regulatory landscape of the developing mouse cortex identifies Neurog2 as a key epigenome remodeler. Nature neuroscience 2022 (PMID 35132236)
Tissue: Cortex
Condition: normal

Marker genes (3):
- NEUROG1 (neurogenin 1): experiment (PMID 35132236)
- PENK (proenkephalin): experiment (PMID 35132236)
- PPP1R17 (protein phosphatase 1 regulatory subunit 17): experiment (PMID 35132236)
